# negative regulation of GTPase activity (GO:0034260)

Organism: Homo sapiens
Source: miEAA, GO Annotations indirect mature

microRNAs (608):
hsa-let-7a-3p hsa-let-7a-5p hsa-let-7b-3p hsa-let-7b-5p hsa-let-7c-5p hsa-let-7d-5p hsa-let-7e-5p hsa-let-7f-1-3p hsa-let-7f-2-3p hsa-let-7f-5p hsa-let-7g-5p hsa-let-7i-5p hsa-miR-1-3p hsa-miR-101-3p hsa-miR-103a-3p hsa-miR-106a-5p hsa-miR-106b-3p hsa-miR-106b-5p hsa-miR-10a-5p hsa-miR-10b-5p hsa-miR-1178-3p hsa-miR-1185-1-3p hsa-miR-1185-2-3p hsa-miR-1199-3p hsa-miR-122-5p
hsa-miR-1226-3p hsa-miR-1228-3p hsa-miR-1229-5p hsa-miR-122b-5p hsa-miR-1237-3p hsa-miR-124-3p hsa-miR-1244 hsa-miR-1248 hsa-miR-1251-3p hsa-miR-125a-3p hsa-miR-125a-5p hsa-miR-125b-5p hsa-miR-126-5p hsa-miR-1268a hsa-miR-1268b hsa-miR-1273h-5p hsa-miR-1277-5p hsa-miR-1278 hsa-miR-1279 hsa-miR-1283 hsa-miR-1285-3p hsa-miR-1289 hsa-miR-1293 hsa-miR-1294 hsa-miR-1296-5p
hsa-miR-1297 hsa-miR-1305 hsa-miR-130b-5p hsa-miR-134-3p hsa-miR-139-5p hsa-miR-141-5p hsa-miR-142-3p hsa-miR-143-3p hsa-miR-143-5p hsa-miR-144-3p hsa-miR-145-5p hsa-miR-148a-3p hsa-miR-148b-3p hsa-miR-149-3p hsa-miR-149-5p hsa-miR-150-5p hsa-miR-152-3p hsa-miR-153-5p hsa-miR-155-5p hsa-miR-15a-5p hsa-miR-15b-5p hsa-miR-16-5p hsa-miR-17-5p hsa-miR-181a-2-3p hsa-miR-181a-5p
hsa-miR-181d-5p hsa-miR-182-5p hsa-miR-1825 hsa-miR-1827 hsa-miR-183-5p hsa-miR-186-5p hsa-miR-187-5p hsa-miR-18a-3p hsa-miR-1908-3p hsa-miR-190a-3p hsa-miR-191-5p hsa-miR-1910-3p hsa-miR-192-5p hsa-miR-193b-3p hsa-miR-195-5p hsa-miR-196a-5p hsa-miR-196b-5p hsa-miR-197-3p hsa-miR-197-5p hsa-miR-199a-3p hsa-miR-199a-5p hsa-miR-199b-3p hsa-miR-19a-3p hsa-miR-19b-3p hsa-miR-202-3p
hsa-miR-203a-3p hsa-miR-205-5p hsa-miR-208a-3p hsa-miR-208b-3p hsa-miR-20a-5p hsa-miR-20b-5p hsa-miR-21-5p hsa-miR-210-3p hsa-miR-2114-3p hsa-miR-214-3p hsa-miR-215-5p hsa-miR-218-5p hsa-miR-219a-1-3p hsa-miR-219a-2-3p hsa-miR-219b-3p hsa-miR-22-3p hsa-miR-221-3p hsa-miR-222-3p hsa-miR-224-3p hsa-miR-2277-3p hsa-miR-2278 hsa-miR-24-1-5p hsa-miR-2467-3p hsa-miR-2467-5p hsa-miR-25-3p
hsa-miR-2682-3p hsa-miR-26a-5p hsa-miR-26b-5p hsa-miR-27a-3p hsa-miR-27b-3p hsa-miR-27b-5p hsa-miR-2861 hsa-miR-2909 hsa-miR-298 hsa-miR-29a-5p hsa-miR-29c-3p hsa-miR-300 hsa-miR-302a-5p hsa-miR-302b-5p hsa-miR-302c-5p hsa-miR-302f hsa-miR-30a-5p hsa-miR-30b-3p hsa-miR-30b-5p hsa-miR-30c-5p hsa-miR-30d-5p hsa-miR-30e-5p hsa-miR-31-5p hsa-miR-3116 hsa-miR-3123
hsa-miR-3129-5p hsa-miR-3131 hsa-miR-3132 hsa-miR-3144-5p hsa-miR-3152-3p hsa-miR-3157-5p hsa-miR-3162-5p hsa-miR-3163 hsa-miR-3174 hsa-miR-3176 hsa-miR-3187-5p hsa-miR-3188 hsa-miR-3190-3p hsa-miR-3190-5p hsa-miR-3191-3p hsa-miR-3192-5p hsa-miR-3194-3p hsa-miR-3198 hsa-miR-32-3p hsa-miR-32-5p hsa-miR-320a-3p hsa-miR-326 hsa-miR-329-3p hsa-miR-330-3p hsa-miR-330-5p
hsa-miR-331-3p hsa-miR-335-3p hsa-miR-335-5p hsa-miR-338-3p hsa-miR-33a-3p hsa-miR-342-3p hsa-miR-342-5p hsa-miR-34a-5p hsa-miR-34c-5p hsa-miR-3612 hsa-miR-3613-5p hsa-miR-3616-5p hsa-miR-3619-5p hsa-miR-362-3p hsa-miR-3622a-3p hsa-miR-3622b-3p hsa-miR-363-3p hsa-miR-363-5p hsa-miR-3646 hsa-miR-3648 hsa-miR-3659 hsa-miR-3664-5p hsa-miR-3667-3p hsa-miR-367-3p hsa-miR-3685
hsa-miR-3688-3p hsa-miR-3689a-3p hsa-miR-3689b-3p hsa-miR-3689c hsa-miR-3690 hsa-miR-3692-3p hsa-miR-3692-5p hsa-miR-370-3p hsa-miR-374b-3p hsa-miR-375-3p hsa-miR-377-3p hsa-miR-377-5p hsa-miR-378a-3p hsa-miR-378b hsa-miR-378c hsa-miR-378d hsa-miR-378e hsa-miR-378f hsa-miR-378g hsa-miR-378h hsa-miR-378i hsa-miR-381-3p hsa-miR-384 hsa-miR-3907 hsa-miR-3908
hsa-miR-3911 hsa-miR-3913-3p hsa-miR-3922-3p hsa-miR-3929 hsa-miR-3934-3p hsa-miR-3935 hsa-miR-3941 hsa-miR-3942-5p hsa-miR-3975 hsa-miR-3978 hsa-miR-409-3p hsa-miR-410-3p hsa-miR-422a hsa-miR-423-3p hsa-miR-424-3p hsa-miR-424-5p hsa-miR-4255 hsa-miR-4257 hsa-miR-4259 hsa-miR-4268 hsa-miR-4272 hsa-miR-4282 hsa-miR-4292 hsa-miR-4294 hsa-miR-4303
hsa-miR-4308 hsa-miR-4309 hsa-miR-4314 hsa-miR-4325 hsa-miR-4422 hsa-miR-4425 hsa-miR-4426 hsa-miR-4432 hsa-miR-4433b-5p hsa-miR-4448 hsa-miR-4452 hsa-miR-4458 hsa-miR-4465 hsa-miR-4467 hsa-miR-4469 hsa-miR-4477a hsa-miR-4478 hsa-miR-4483 hsa-miR-4486 hsa-miR-4490 hsa-miR-449a hsa-miR-449b-5p hsa-miR-4500 hsa-miR-4505 hsa-miR-450b-3p
hsa-miR-4517 hsa-miR-451b hsa-miR-452-3p hsa-miR-452-5p hsa-miR-4520-2-3p hsa-miR-4529-3p hsa-miR-4534 hsa-miR-4535 hsa-miR-455-3p hsa-miR-4632-3p hsa-miR-4635 hsa-miR-4638-3p hsa-miR-4639-5p hsa-miR-4643 hsa-miR-4646-3p hsa-miR-4647 hsa-miR-4649-3p hsa-miR-4651 hsa-miR-4652-3p hsa-miR-4652-5p hsa-miR-4656 hsa-miR-4658 hsa-miR-466 hsa-miR-4662b hsa-miR-4664-5p
hsa-miR-4666a-3p hsa-miR-4667-5p hsa-miR-4668-5p hsa-miR-4676-3p hsa-miR-4682 hsa-miR-4690-5p hsa-miR-4691-3p hsa-miR-4691-5p hsa-miR-4696 hsa-miR-4699-3p hsa-miR-4700-3p hsa-miR-4700-5p hsa-miR-4703-5p hsa-miR-4705 hsa-miR-4709-3p hsa-miR-4713-3p hsa-miR-4713-5p hsa-miR-4714-5p hsa-miR-4716-3p hsa-miR-4716-5p hsa-miR-4717-3p hsa-miR-4719 hsa-miR-4722-3p hsa-miR-4722-5p hsa-miR-4723-5p
hsa-miR-4728-5p hsa-miR-4731-3p hsa-miR-4731-5p hsa-miR-4738-3p hsa-miR-4743-3p hsa-miR-4743-5p hsa-miR-4766-3p hsa-miR-4768-5p hsa-miR-4772-3p hsa-miR-4774-5p hsa-miR-4775 hsa-miR-4776-5p hsa-miR-4779 hsa-miR-4785 hsa-miR-4789-3p hsa-miR-4789-5p hsa-miR-4793-3p hsa-miR-4795-3p hsa-miR-4795-5p hsa-miR-4797-5p hsa-miR-4801 hsa-miR-4802-3p hsa-miR-483-3p hsa-miR-484 hsa-miR-485-5p
hsa-miR-490-3p hsa-miR-492 hsa-miR-497-5p hsa-miR-5007-3p hsa-miR-5011-5p hsa-miR-505-3p hsa-miR-506-3p hsa-miR-508-5p hsa-miR-5089-3p hsa-miR-5089-5p hsa-miR-5093 hsa-miR-511-3p hsa-miR-511-5p hsa-miR-514a-5p hsa-miR-5189-5p hsa-miR-518a-5p hsa-miR-5193 hsa-miR-519a-3p hsa-miR-519b-3p hsa-miR-519c-3p hsa-miR-519d-3p hsa-miR-520a-5p hsa-miR-520g-3p hsa-miR-520h hsa-miR-522-3p
hsa-miR-525-5p hsa-miR-526b-3p hsa-miR-527 hsa-miR-541-3p hsa-miR-548a-3p hsa-miR-548a-5p hsa-miR-548aa hsa-miR-548ab hsa-miR-548ad-3p hsa-miR-548ad-5p hsa-miR-548ae-3p hsa-miR-548ae-5p hsa-miR-548ah-3p hsa-miR-548aj-3p hsa-miR-548aj-5p hsa-miR-548ak hsa-miR-548am-3p hsa-miR-548am-5p hsa-miR-548ao-3p hsa-miR-548ap-3p hsa-miR-548ap-5p hsa-miR-548aq-3p hsa-miR-548aq-5p hsa-miR-548ar-3p hsa-miR-548ar-5p
hsa-miR-548as-3p hsa-miR-548as-5p hsa-miR-548au-3p hsa-miR-548au-5p hsa-miR-548av-5p hsa-miR-548ay-5p hsa-miR-548az-3p hsa-miR-548b-5p hsa-miR-548bb-5p hsa-miR-548c-3p hsa-miR-548c-5p hsa-miR-548d-5p hsa-miR-548e-3p hsa-miR-548f-3p hsa-miR-548f-5p hsa-miR-548g-5p hsa-miR-548h-5p hsa-miR-548i hsa-miR-548j-3p hsa-miR-548j-5p hsa-miR-548k hsa-miR-548l hsa-miR-548m hsa-miR-548o-5p hsa-miR-548p
hsa-miR-548t-3p hsa-miR-548v hsa-miR-548w hsa-miR-548x-3p hsa-miR-548x-5p hsa-miR-548y hsa-miR-550a-5p hsa-miR-5580-5p hsa-miR-5582-3p hsa-miR-5583-3p hsa-miR-5586-3p hsa-miR-5589-3p hsa-miR-559 hsa-miR-562 hsa-miR-5683 hsa-miR-5689 hsa-miR-5691 hsa-miR-5696 hsa-miR-5697 hsa-miR-5698 hsa-miR-571 hsa-miR-573 hsa-miR-574-5p hsa-miR-5787 hsa-miR-579-3p
hsa-miR-582-3p hsa-miR-582-5p hsa-miR-585-3p hsa-miR-587 hsa-miR-590-3p hsa-miR-595 hsa-miR-603 hsa-miR-606 hsa-miR-6073 hsa-miR-6076 hsa-miR-6077 hsa-miR-608 hsa-miR-6086 hsa-miR-612 hsa-miR-615-3p hsa-miR-6165 hsa-miR-629-3p hsa-miR-637 hsa-miR-638 hsa-miR-644a hsa-miR-6499-3p hsa-miR-650 hsa-miR-6501-3p hsa-miR-6503-3p hsa-miR-6509-3p
hsa-miR-6511a-5p hsa-miR-6512-3p hsa-miR-6512-5p hsa-miR-6513-5p hsa-miR-6516-5p hsa-miR-653-5p hsa-miR-654-3p hsa-miR-654-5p hsa-miR-659-5p hsa-miR-660-3p hsa-miR-663a hsa-miR-663b hsa-miR-664b-3p hsa-miR-665 hsa-miR-6720-5p hsa-miR-6727-3p hsa-miR-6728-5p hsa-miR-6732-5p hsa-miR-6734-3p hsa-miR-6735-3p hsa-miR-6737-5p hsa-miR-6745 hsa-miR-6747-5p hsa-miR-6748-5p hsa-miR-6749-3p
hsa-miR-6752-5p hsa-miR-6755-3p hsa-miR-6756-5p hsa-miR-6757-3p hsa-miR-6758-3p hsa-miR-6764-3p hsa-miR-6765-3p hsa-miR-6766-5p hsa-miR-6769a-5p hsa-miR-6769b-5p hsa-miR-6770-3p hsa-miR-6771-5p hsa-miR-6772-3p hsa-miR-6779-5p hsa-miR-6780a-3p hsa-miR-6780a-5p hsa-miR-6781-3p hsa-miR-6785-5p hsa-miR-6786-5p hsa-miR-6790-5p hsa-miR-6791-5p hsa-miR-6792-3p hsa-miR-6794-5p hsa-miR-6795-3p hsa-miR-6797-3p
hsa-miR-6799-5p hsa-miR-6801-3p hsa-miR-6805-3p hsa-miR-6807-5p hsa-miR-6810-3p hsa-miR-6810-5p hsa-miR-6812-5p hsa-miR-6817-3p hsa-miR-6819-3p hsa-miR-6819-5p hsa-miR-6821-3p hsa-miR-6823-3p hsa-miR-6824-3p hsa-miR-6825-5p hsa-miR-6826-3p hsa-miR-6830-3p hsa-miR-6833-3p hsa-miR-6838-5p hsa-miR-6842-5p hsa-miR-6847-5p hsa-miR-6849-3p hsa-miR-6860 hsa-miR-6861-3p hsa-miR-6867-3p hsa-miR-6868-3p
hsa-miR-6869-3p hsa-miR-6870-5p hsa-miR-6873-3p hsa-miR-6877-3p hsa-miR-6880-5p hsa-miR-6883-3p hsa-miR-6883-5p hsa-miR-6884-3p hsa-miR-6884-5p hsa-miR-6887-3p hsa-miR-6894-5p hsa-miR-6895-3p hsa-miR-7-1-3p hsa-miR-7-2-3p hsa-miR-7-5p hsa-miR-7106-5p hsa-miR-7108-5p hsa-miR-7110-3p hsa-miR-7110-5p hsa-miR-7111-5p hsa-miR-7114-5p hsa-miR-7154-3p hsa-miR-7155-5p hsa-miR-7160-5p hsa-miR-759
hsa-miR-761 hsa-miR-765 hsa-miR-766-5p hsa-miR-769-3p hsa-miR-7703 hsa-miR-7847-3p hsa-miR-7849-3p hsa-miR-7850-5p hsa-miR-7851-3p hsa-miR-7852-3p hsa-miR-8054 hsa-miR-8063 hsa-miR-8065 hsa-miR-8077 hsa-miR-8083 hsa-miR-8089 hsa-miR-8485 hsa-miR-877-3p hsa-miR-888-3p hsa-miR-891b hsa-miR-892c-3p hsa-miR-9-5p hsa-miR-921 hsa-miR-92a-3p hsa-miR-92b-3p
hsa-miR-93-3p hsa-miR-93-5p hsa-miR-940 hsa-miR-944 hsa-miR-95-5p hsa-miR-96-3p hsa-miR-98-3p hsa-miR-98-5p
